# glycine N-benzoyltransferase activity

Organism: Rattus norvegicus
Source: Gene Ontology annotations
Aspect: molecular function
Evidence codes: IBA biological aspect of ancestor; IEA electronic annotation; ISO sequence orthology; ISS sequence or structural similarity

Catalysis of the reaction: benzoyl-CoA + glycine = N-benzoylglycine + CoA + H+.

Genes annotated directly (1):
- Glyat (glycine-N-acyltransferase): enables, IEA; ISS; IBA; ISO

Identifier: GO:0047962
Parent terms: is a acyltransferase activity, transferring groups other than amino-acyl groups
